GO term: histone H3K9me2/H3K9me3 demethylase activity
Species: Homo sapiens
Database: Gene Ontology annotations
Description: Catalysis of the removal of a methyl group from a tri or a dimethyl-lysine residue at position 9 of the histone H3 protein. This is a dioxygenase reaction that is dependent on Fe(II) and 2-oxoglutarate.
Identifier: GO:0140684
Synonyms: histone H3-tri/dimethyl-lysine-9 demethylase activity
Parent terms: is a 2-oxoglutarate-dependent dioxygenase activity; is a histone H3K9 demethylase activity
Aspect: molecular function
Evidence codes: EXP inferred from experiment; IDA direct assay; IEA electronic annotation; IMP mutant phenotype; ISS sequence or structural similarity

Genes annotated directly (7):
- KDM1A (lysine demethylase 1A): enables, IEA
- KDM4A (lysine demethylase 4A): enables, EXP PMID:16603238; IMP PMID:21914792; IEA
- KDM4B (lysine demethylase 4B): enables, EXP PMID:16603238; IDA PMID:21914792; IEA
- KDM4C (lysine demethylase 4C): enables, IMP PMID:17277772; IDA PMID:21914792; IEA
- KDM4D (lysine demethylase 4D): enables, IDA PMID:21914792; IEA
- KDM4E (lysine demethylase 4E): enables, IDA PMID:21914792; IEA
- KDM4F (lysine demethylase 4F (putative)): enables, IEA; ISS
